# lipid catabolic process

Organism: Gallus gallus
Source: Gene Ontology annotations
Aspect: biological process
Evidence codes: IBA biological aspect of ancestor; IEA electronic annotation

The chemical reactions and pathways resulting in the breakdown of lipids, compounds soluble in an organic solvent but not, or sparingly, in an aqueous solvent.

Genes annotated directly (3):
- LIPH (lipase H): involved in, IBA; IEA
- PLIN1 (perilipin 1): involved in, IBA
- LIPI (lipase I): involved in, IBA; IEA

Genes annotated directly: involved in, IEA (56):
A0A8V1A6N8, APOA4, CLPS, CYP1B1, LIPE, LOC101751271, LOC423226, LOC423229, LOC428870, LOC771552, LOC771560, LPL, MGST2, OC90, PIBPPDD4L, PLA2G10, PLA2G10L, PLA2G12A, PLA2G12B, PLA2G2A, PLA2G2E, PLA2G4B, PLA2G4EL2, PLA2G4EL6, PLA2G4F,
PLA2G5, PLA2G6, PLCB1, PLCB2, PLCB4, PLCD1, PLCD3, PLCD4, PLCE1, PLCG1, PLCG1L, PLCG2, PLCH1, PLCH2, PLCL1, PLCL2, PLCXD2, PLCXD3, PNLIPRP1, PNPLA1, PNPLA1L, PNPLA2, PNPLA3, PNPLA4, PNPLA6,
PNPLA7, PNPLA8, PPT1, RPS6KB1, SIRT2, SMPDL3B

Further genes annotated to more specific terms (119):
BCO2, DPEP1, CEL, ABHD12, CYP1C1, ACAA2, ACOX3, CYP2W2, NEU3, ADHFE1, EHHADH, FABP4, CYP1A2, CYP24A1, ACAA1, ACOT7, HSD11B1B, A0A8V0ZPL7, ABHD2, ACOX2, GALC, CYP26A1, HSD11B1A, CYP7A1, HADHA,
HEXB, ABHD1, ABCD4, DECR1, HADH, CYP46A1, LYPLA2, A0A8V0Z9H7, YWHAH, SYNJ1, LOC121113366, BCO1, VPS54, NEU2, SPP1, GBA2, DPEP2, SCP2, LIPG, VDHAP, PHYH, DGKD, ECI1, ECHDC2, NUDT19,
PCCB, A0A8V0WZV8, ACOX1, SRD5A3, ILVBL, SMPD2, PLA2G7, ECHDC1, NAGA, A0A8V0XAT8, HEXA, AADAC, DAGLB, ACAT1, ANGPTL3, GM2A, CYP27A1, PLA2G4A, ACADL, FGF23, LOC121108947, CYP19A1, GCDH, SGPL1, ENPP2,
PLD1, MGLL, HACL1, LOC107057318, CPT2, HAO1, FAAH, GLA, APOA5, ABHD12B, OXCT1, APOC3, ACOT8, ASAH1, LOC771362, A0A8V0YSP1, PNLIPRP3, CYP1A1, ABHD3, LOC107050229, ACAD11, ABCD2, CYP26B1, LIPC, PRDX6,
ECHS1, NEU4, SMPD1, DAGLA, CYP26C1, ACER2, SMPD4, LOC429098, AUH, LOC107049673, ACER1, LOC420562, LPIN2, GLB1, SMPD3, SLC25A17, DECR2, ABHD6, LPIN1

Identifier: GO:0016042
Synonyms: lipid breakdown; lipid catabolism; lipid degradation; lipolysis
Parent terms: is a lipid metabolic process; is a catabolic process
Child terms with annotated genes: steroid catabolic process (14); isoprenoid catabolic process (8); fatty acid catabolic process (42); phospholipid catabolic process (30); glycolipid catabolic process (13); sphingolipid catabolic process (26); glycerolipid catabolic process (42); fatty acid derivative catabolic process (10)
